Organism: Arabidopsis thaliana
Source: Gene Ontology annotations
Aspect: biological process
Evidence codes: IEA electronic annotation; IGI genetic interaction; IMP mutant phenotype

Genes annotated directly (5):
- DRD1 (SNF2 domain-containing protein / helicase domain-containing protein): involved in, IMP PMID:19825650
- MSI1 (Transducin/WD40 repeat-like superfamily protein): acts upstream of or within, IMP PMID:12736201
- HTA6 (histone H2A 6): acts upstream of or within, IGI with HTA12, HTA7 PMID:24995981 | involved in, IEA
- HTA12 (histone H2A 12): acts upstream of or within, IGI with HTA7, HTA6 PMID:24995981 | involved in, IEA
- HTA7 (histone H2A 7): acts upstream of or within, IGI with HTA12, HTA7 PMID:24995981 | involved in, IEA

Further genes annotated to more specific terms (115):
NRPB9B DMS11 EIP9 TFL2 SUVH2 AT4G01780 EMF2 AT4G01180 CMT3 AGO4 AT3G32330 FHL NRPD2A HAG2 AT3G06520 FAS1 BRM ATCHR12 MOM CHR42 H2AXA FPA AT1G62970 EDM2 AT3G20010
CLF AT2G16490 AT1G49590 FDM1 IDN2 IBM1 AT2G42940 emb1220 FCA AT5G50780 RDM1 FDM5 SWN AT1G09320 VIN3 AT5G35910 FDM4 VEL2 GAMMA-H2AX MET1 AT2G28240 AT3G29375 AT3G17712 AT3G32280 AT3G54760
ATMS1 ROS4 HTA4 AT1G28060 AT1G50410 CHR40 AT4G16810 NERD SUVR4 AT3G31900 VIM1 VRN5 AT1G11100 VEL1 HOG1 FAS2 AT5G40530 SUVR2 SHH1 FDM2 AT4G24970 CYP71 DRM1 HTA13 MEA
ETL1 AT5G11470 CHR23 EMB2770 EDA16 AT1G18950 FHY1 AT1G09060 DRM3 DRM2 CHR1 HTA8 KTF1 AT5G09540 FIE FIS2 SUVR1 AT5G59390 HTA11 AT1G54440 HTA10 HTA9 HDA6 CHR11 HTA2
FVE AGO6 SYD CHR38 SUVH5 DMS3 RDM4 CHR34 FDM3 VRN2 SUVH9 AT3G17740 RAT5 CHR17 chr31

GO term: heterochromatin organization
Any process that results in the specification, formation or maintenance of the physical structure of eukaryotic heterochromatin, a compact and highly condensed form of chromatin.
Identifier: GO:0070828
Synonyms: heterochromatin organisation
Parent terms: is a chromatin organization
Child terms with annotated genes: heterochromatin formation (120)
